# Mental Depression

Organism: Homo sapiens
Source: DisGeNET, all sources
Class: Mental or Behavioral Dysfunction

Score 0.3 or more (260):
BDNF, CRH, CRHR1, DRD2, NR3C1, HTR2A, IL1B, IL6, NPY, NTRK2, S100A10, S100B, SLC6A2, SLC6A4, TPH1, GSK3B, NGF, CHRM2, ADRA2A, DBH, DRD1, CRHBP, CRHR2, IL6R, PPP1R1B,
PDE4D, TH, HDAC5, AR, CNR1, COMT, CREB1, CYP2D6, DRD4, ESR1, FKBP5, GAD1, GRIN2B, HCRT, HTR1A, HTR2C, IFNG, IGF1, IDO1, KCNK2, LEP, MAOA, NR3C2, MTHFR, OPRK1,
OXTR, P2RX7, ABCB1, POMC, PTGS2, SLC6A3, TAC1, TNF, VEGFA, ARTN, DISC1, GAL, TPH2, IL1A, IL18, REN, CLOCK, GRIA1, CXCL8, CACNA1C, CYP2C19, DRD3, MT-CO2, PCLO, BICC1,
BMAL1, GFAP, HP, HTR1B, PDE4A, SLC18A2, TNFRSF1A, AKT1, BRCA1, CNR2, HTR3A, MAOB, NOS2, NOS3, PDE4B, MAPK3, PER2, FTO, CHRNA4, GNB3, TNFRSF1B, TRH, VGF, HOMER1, CARTPT,
AGT, APP, APRT, DPYSL2, DUSP1, FGFR1, GABRB3, GAP43, GLO1, MCHR1, GRIN2A, GRM7, HDAC2, NRG1, HSD11B1, HTR4, HTR7, ATXN3, NCAM1, OPRM1, PDYN, RELN, PSEN1, RORA, SLC1A2,
PER3, DTNBP1, ADCY5, ADCY7, CAMK2A, CDKN2A, CHAT, CNTF, CRY2, FOS, GH1, GPX1, GRIA3, GSTM1, GTS, HTT, STMN1, MTR, OXT, PDE1B, PMCH, RAC1, SLC18A1, SOD1, TACR1,
TTR, UCN, WFS1, TIMELESS, NRXN1, HDAC9, MED12, ANKK1, DAOA, NPS, ADCY8, ADCYAP1, ADCYAP1R1, ADRB1, GRK2, AQP4, ASMT, ATF3, CALM2, CDH13, CMKLR1, CRY1, DLG4, DPP4, EGR3,
ERBB3, FOLH1, GABRA6, GLUL, GRIK3, GYPE, HIF1A, KCNJ6, LDHA, LTA4H, M6PR, MC1R, MC4R, NGFR, NTS, OAS2, PFKFB3, PNOC, MAPK8, PYY, SOD2, SYN1, TLE1, HTR3B, LGI1,
HDAC4, HDAC6, DEAF1, CPLX2, CPLX1, WWC1, AGO1, PEX5L, SLCO1C1, DGCR8, SLC29A3, RNF123, DAOA-AS1, HCN1, NPSR1, A2M, AANAT, ALK, ARRB2, ATF4, ATP1A3, ATP2A2, BAG1, SERPINA6, CHRNA2,
CHRNB3, DGKB, DUSP4, DUSP6, FGFR2, GABRA3, GRID1, GRN, GRM1, GRPR, GSTT1, HCRTR1, IMPA2, LIF, NEFM, NPAS2, PENK, PPP3CC, PRKCI, SFRP1, SLC1A1, SLC6A1, SNAP25, SNCA, SRD5A1,
FGF17, SGCE, CHRNA6, TBX19, ARHGEF10, FGF20, DKK4, FEV, CSMD2, OR7D4

Score 0.1 to 0.3 (59):
NOS1, ESR2, NOS1AP, AVPR1B, BAX, CDK5, CYP2D7, CYP2E1, NEFL, NPY2R, PAWR, UQCRB, ABAT, BCL2L1, CYP1A2, NQO1, GATA1, JUN, L1CAM, NDUFB7, NPY1R, SNCG, RNF103, KMO, FADD,
MFN2, ATP5PD, AGRP, APOE, AVP, OPN1SW, CAT, CECR, CRP, ACE, GATA3, GDNF, GRM5, IFNA1, IFNA13, IL10, KRT7, LIPA, LTBP3, PAEP, STAR, TAL1, THAS, ENDOU, ADIPOQ,
REM1, SCLY, ATF7IP, NLRP3, EXOSC6, COPD, ECT, LINC02210-CRHR1, LOC110806262

Score below 0.1, mostly text-mined (1159):
ELK3, FLT4, SMCP, NFE2L2, SERPINE1, PRL, SGCA, PKD2L1, SIRT1, MOCOS, ZC4H2, FGF2, FKBP4, IL17A, ALB, TSPO, GAD2, INSRR, PIK3CA, PIK3CB, PIK3CD, PIK3CG, PON1, PVALB, SORT1,
TLR4, TP53, ACAD8, BDNF-AS, MTCO2P12, ARSD, CUX1, EGFR, GABPA, IL2, MAPK1, KL, WASF2, COPE, SIRT2, ACHE, AGTR1, DST, CSF2, CTNNB1, CYP2B6, FAAH, FMR1, HMGB1, LAMC2,
PAFAH1B1, PGC, CCL2, TRPV1, YWHAE, WASF1, ADAMTS2, SIGMAR1, CRTC1, SF3B1, GDE1, TET2, EBPL, ASXL1, MCIDAS, MIR132, KLK3, BCHE, CASP1, CYP19A1, DAPK1, ATN1, EPHB1, EPHB2, IFNB1,
IL4, IL13, MARS1, MMP9, P4HB, CNTN3, CFP, PPARG, SHBG, SMPD1, SST, STAT3, TGFB1, GRAP2, BAG3, CYTIP, CRTAP, C1QL1, CIT, SYNE1, PLA2G15, ACSS2, SLA2, ACCS, UBXN11,
ARSI, PSS, MIR1202, PERCC1, ACTB, ADORA2A, ADRA1A, ADRA2B, AMD1, AMD1P2, FAS, ATM, BCL2, BMP1, BRS3, CALCA, CHM, CORT, MAPK14, CCN2, DIO1, LPAR1, EDNRA, EPO, MTOR,
GBA1, GCG, GPR42, GRIK4, HCRTR2, CFH, HSP90AA1, LCN2, LGALS3, LRP2, MAPT, MECP2, MFAP1, MMP2, MTR, MTNR1B, NTF3, NTF4, NUCB2, P2RX4, PAM, PLA2G1B, PPARD, PROS1, PSMD9,
RARA, S100A1, CCL3, SGK1, SSTR4, SULT1E1, TDO2, TERC, TIMP2, CLDN5, TNFAIP3, TNNI3, TTN, TXN, TYMS, APLN, LPAR2, CXCR6, SDS, WDHD1, KLK8, NLRP1, MCF2L, TGDS, TPSG1,
PYCARD, PADI1, SIAE, AHI1, SLC6A15, RETN, LXN, ACKR3, SLC17A7, PDIA2, OR2AG1, OPN5, MIR221, STIN2-VNTR, ABL1, ADH1B, ADM, AMH, AMY1A, AMY1B, AMY1C, APOA4, ARSA, ATP12A, ATP4A,
ATP7B, CCND1, BPI, SERPING1, CAD, CALR, CAMK2B, CAMP, CD38, CDKN1C, CTSC, CHRNB4, CISH, CPE, CRK, CRYGD, CSTA, CYBB, CYP2C9, CYP3A4, DIO3, DLX4, DNASE1L3, EIF4E, EIF4EBP1,
DMTN, ETV3, F2R, FOXO3, FLNA, FOSB, MSTN, CBLIF, GLI3, GLP1R, GLS, GNAQ, GRIA2, GRIN1, GRIN2D, GRM2, CXCL1, GYPA, HARS1, HLA-B, HMOX1, HOXD13, HTR6, ICAM1, IDS,
IFNA2, IFNAR1, IGF1R, IGF2, IL5, LGALS1, LIFR, LIMK1, LPP, MBP, MCL1, MEFV, MEN1, MPO, MT2A, NOTCH1, NPPA, NPTX2, NRGN, OGG1, P2RX3, SERPINB2, PDGFB, SERPINF1, PEG3,
PLAT, PLXNA2, PNN, PPARA, PTH, REST, BRD2, TSPAN31, SAT1, CCL4, CCL11, SRSF5, SLC2A1, SMS, SULT1A1, TCF4, TCN1, TERT, TIMP1, TST, VDR, YWHAZ, CNBP, ZMYM2, ST8SIA4,
AIMP2, SRPX, BECN1, GALR2, SELENBP1, SYT7, HGS, GPR50, NTN1, MAGED1, BCAR1, PPM1F, ABCC9, CEBPZ, RAPGEF3, AHSA1, PPARGC1A, RAPGEF4, CD160, MYT1L, TBC1D9, SYNM, DICER1, ARIH1, RNF19A,
TSKU, POLDIP2, B3GAT1, MORC1, DESI1, CD274, NANS, CCHCR1, DDIT4, TRIT1, IMPACT, SAGE1, NDRG2, GPR158, GER, GOLPH3, NOD2, DCLRE1C, PINK1, MCPH1, TET1, IL33, OSR1, CD200R1, DCANP1,
PLB1, SLC35G1, TMPRSS6, DDX53, IFNL3, MIR134, MIR137, MIR146A, MIR155, MDD1, CCR2, AD10, TEMPS, LOC107987479, SERPINA3, ABCA1, ACACA, ACACB, ACR, ACOX1, ACTA2, ACTG1, ACTG2, ADAM10, ADCY1,
PARP1, ADRA2C, ADRB2, ADRB3, AP2B1, TLE5, AGTR2, APLNR, AHR, ALDH2, ALDH3A1, ALOX5, ALOX5AP, ALPL, AMPD1, AMPD3, AMT, ANK1, ANXA4, AOAH, APOA1, APOA2, APOB, FASLG, ARRB1,
ASIP, ASPA, ATP5F1A, ALDH7A1, ATP6V1B2, AVPR1A, B2M, CFB, BGLAP, BMP6, BRCA2, BST1, C3, CA2, CA12, CACNA1E, SLC25A20, CALB1, CALB2, CALCR, CALD1, CALM1, CALM3, CAMK2G, CAPN1,
CAPN2, CAPS, RUNX1T1, CBS, KYAT1, CCK, KRIT1, FLVCR2, CD1A, CD6, MS4A1, CD36, CD81, CDK6, CDK7, CDKN2C, CDR1, CFL1, AKR1C4, CHRM3, CHRNA5, CHRNB2, CLU, CNC2, COL9A1,
COL9A2, COL9A3, COMP, MAP3K8, COX4I1, COX8A, CPOX, CPT1A, CR1, ATF2, CS, CSE1L, CSF1, CSF1R, CSF3, CSPG4, CST3, CTLA4, CTNND1, CTRL, CX3CR1, CYB561, DAO, DBI, DCTN1,
AKR1C2, GADD45A, DDIT3, DDT, DECR1, DEFB1, DLD, DLX3, DNAH8, DNASE1, TSC22D3, E2F1, EDA, EDN1, EEF1B2P2, EEF2, EGF, EGR1, ELANE, ELAVL2, ELK1, ELN, ENG, EPHA4, EPHA5,
STX2, ERBB4, ETFA, ETS2, EYA1, EZH2, F3, FABP7, FANCD2, ACSL4, FAP, FAT1, FBLN2, FDPS, FES, FGD1, FGF9, FGF13, FGFR3, FHIT, FOXL1, FOXO1, FSHMD1A, NR5A1, ACKR1,
GALC, GALR1, GC, GCH1, GHSR, GJA1, GCLC, GLI1, GPI, GPM6A, GPR17, GPER1, GPR39, FFAR1, GPT, GPX4, GRIA4, GRIK2, GRM3, GRM4, GRM8, CXCL2, GSN, GSTP1, GTF2I,
GYPB, GYPC, H1-0, HBM, SERPIND1, HCLS1, HINT1, SLC29A2, PRMT1, HSPA2, HSPA4, HSPA8, HSP90AB1, HTR5A, TNC, IRF8, IGFALS, IGFBP1, IGFBP2, IGFBP7, IL1RN, IL2RA, IL2RB, CXCR2, IL15,
INPPL1, INSR, IRF6, ISG20, ITGA9, ITGB1, ITGB2, ITGB3, ITK, JAK2, KDR, KIT, KLK1, KRAS, KTN1, LAD1, LBP, LEPR, LGALS3BP, LIG3, LTA, LY6E, MARCKS, MXD1, MAG,
MAP6, MARK3, MAX, MBNL1, MDH2, ME1, MEF2A, MEIS1, KITLG, MIF, MKI67, TRPM1, MME, MMP7, MMP12, MOG, MPG, MSMB, MT3, MTHFD1, MTTP, MTRR, MUC1, MUSK, MUTYH,
MVD, MYBPH, MYD88, NDUFS4, NELL1, NF2, NFE2, NFKB1, NHS, NOTCH2, NPC1, NPPC, NRAS, NRTN, NT5E, NTRK1, NTRK3, OAT, OCA2, TNFRSF11B, OPRL1, ORM1, OTX2, P2RX1, P2RX5,
P2RY1, P2RY2, PAH, PCBD1, SERPINA5, PCNA, PCNT, PDC, PDK1, PDPK1, PER1, PF4, PFN1, PGD, PGF, PGR, SERPINA1, PIGR, PIK3R1, PITX2, PLA2G2A, PLA2G4A, PLAG1, PLAU, PLG,
PLXNB1, POLG, PPBP, PPP1R3C, PPP2CA, PPP2R2B, PRCP, PRD, PREP, PRKAR1A, PRKCB, MAP2K5, PRLR, PSPN, WNK3, PSMC5, PSPH, PTEN, PTGDS, PTGS1, PTPN4, PTPRC, RAP1A, RAPSN, REG1A,
RFC2, RGS2, RGS7, RGS10, RNF5, RNH1, ROS1, RPL17, RPL34, RPS6KA3, RYR1, S100A8, S100A12, SAA1, ATXN2, ATXN7, SCD, SCN8A, SCN10A, CCL5, CCL18, CCL24, SDHD, SELENOP, SFSWAP,
ST3GAL4, SIM1, SKP2, SLC1A3, SLC2A4, SLC5A2, SLC6A8, SLC8A1, SLC9A1, SLC12A2, SLC16A1, SLC22A3, SNAI1, SOAT1, SORL1, SOX2, SPAST, SPINK1, SPOCK1, SRI, SREBF1, SRF, SRM, TRIM21, STAT1,
STAT6, STXBP3, SULT2A1, ABCC8, VAMP7, SYP, TACR2, TACR3, TAT, TBCA, TBP, TBX5, HNF1A, TCF3, TCF7L2, TCOF1, TRD, TMBIM6, TFAP2B, TFF3, TGFA, TGFBR3, THOP1, TLR3, TLR5,
HSP90B1, TRAF6, HSP90B2P, TRPC3, TSNAX, TSPYL1, PHLDA2, TWIST1, UBE2D1, UBE2I, UCHL1, UCP2, UGCG, VCAM1, VLDLR, XBP1, XK, ZNF80, FZD5, MANF, GHS, MAFK, FXR1, ARID1A, FZD1,
FZD4, FZD6, H2AC13, H2AC15, H2AC16, H2AC17, MAD1L1, PLA2G6, GPR65, GALR3, RGS5, ENC1, HAT1, DEGS1, KHSRP, TNFSF11, SOCS1, DYNLL1, PEA15, TNFSF10, SUCLA2, NRP1, CFLAR, MBD2, H2AC11,
TRPA1, NOL3, F2RL3, ERDA1, RGN, P2RX6, SYNGR1, SLC33A1, GPR55, HMGN3, CD163, PPIG, COX5A, CDYL, AIM2, FHL5, ATG5, ROCK2, CABP1, TBX4, GDF15, NPEPPS, EEF1E1, CCL4L2, GTF2IRD1,
NR1D1, ISG15, FEZ1, WSCD2, KDM4A, BMS1, DAZAP2, KEAP1, ZBTB24, SV2A, CASP8AP2, ARL4C, BCAP31, ATP6AP2, ZNF197, RCL1, LHFPL6, ALYREF, RIDA, LILRB2, TNIP1, AKR1A1, RBM14, TOMM40, FST,
UNC13B, GLRX3, SLCO1B1, PDLIM5, MYL12A, SLC12A7, CHL1, NES, CYSLTR1, WASF3, CYP46A1, MALT1, PNPLA6, UTS2, RAB40B, ADAMTS13, CACFD1, NUDT6, PSIP1, ACOT7, NLGN4Y, SEPHS1, P2RX2, SORCS3, PPRC1,
PEG10, MCF2L2, PHF8, KDM6B, SSPOP, NBEAL2, SIK2, ARC, KCNH4, CABIN1, LPAR3, SMUG1, PDSS1, CD2AP, TSSK2, PANX1, NGEF, PRDX5, MTHFD1L, SOSTDC1, KANK2, LRIT1, TES, CLEC4E, FGF21,
SLC17A5, SMR3A, FGF22, NPTN, SIGLEC7, UQCRQ, CACYBP, IL37, DISC2, GPKOW, HPGDS, BHLHE22, RABGEF1, MCAT, APOBEC3C, FLVCR1, SETD2, PRSS50, PSAT1, A1CF, NXPH1, ZNF354C, IL22, ITSN2, GEMIN4,
DHH, AADAT, IGF2-AS, MZB1, KCNK9, ZBTB7A, ATRAID, HACD3, SIRT6, GHRL, INPP5K, MAP3K20, TREM1, TERF2IP, NLGN3, TOLLIP, KRT20, EPB41L4A-DT, TMEM106B, CRLS1, NDE1, PGPEP1, CC2D1A, MKS1, LAMTOR1,
CDCA8, APPL2, FBXW7, CHDH, PLXNA3, RNPC3, ENAH, TRERF1, USE1, LTB4R2, TWNK, CHPT1, PNPLA2, SLC4A10, RNF150, KIDINS220, NLGN2, STIM2, RNF213, GRHL3, SQOR, SIGIRR, SCPEP1, LGR6, SLC5A7,
GAS5, SRR, XYLT2, CIAO3, IL25, UBE2Z, GGCT, ASPSCR1, MMEL1, KREMEN2, CHPF, PPP1R3B, NEIL1, SHCBP1, EHMT1, CAMKMT, TNIP3, DHDDS, STN1, VCPIP1, ARMC9, ALPK1, WDR26, FLAD1, PPP1R2C,
DNAJC5, LPAL2, ZBP1, TMX1, NDEL1, MAP1LC3B, ROPN1L, TSSK1B, CAPNS2, PPP1R9B, PTPN5, ABCC11, DIXDC1, CREB3L1, DEPDC7, NLRP12, MUC16, OPN4, TP53INP1, MYL12B, PRRT2, BATF2, MRGPRX3, MRGPRX4, SLC16A10,
RLN3, ANTXR2, TPPP2, USH1G, INO80C, TSACC, KCNH8, GPR151, BPIFA2, TRIM69, RSS, NRG4, TICAM1, CREBRF, ABCA13, OTUD7A, OXER1, ZNF92, IDO2, NLRP6, CLYBL, DCP1B, GPRC6A, CACNA1G-AS1, PCSK9,
NEGR1, MRGPRX1, ASPM, NPAS4, STK32C, OR10A4, PGP, HCCAT5, NKPD1, RSPO1, BTBD8, STPG4, SNHG15, SCARA5, CELIAC2, TAAR6, CELIAC5, ASPNAT, TSPAN33, ACTBL2, IGFBPL1, PWAR4, ENHO, MALAT1, ACF,
CCL4L1, MUC21, SMIM10L2A, SHC4, FENDRR, CIMT, MIRLET7B, MIRLET7C, MIRLET7D, MIRLET7E, MIR106B, MIR107, MIR142, MIR143, MIR18A, MIR182, MIR183, MIR192, MIR200A, MIR21, MIR27A, MIR29B1, MIR29B2, MIR29C, MIR301A,
POTEKP, VN1R17P, GPR166P, MIR133B, MIR330, MIR370, MIR382, MIR511, MIR202, MIR493, MIR499A, MIR503, POTEM, SMIM10L2B, LINC00273, UCA1, TLX1NB, ZGLP1, MIR708, LINC02347, C20orf181, MIR1908, CASP12, RBM14-RBM4, TMX2-CTNND1,
P2RX5-TAX1BP3, MIR4646, H3P12, MIR5695, PGR-AS1, LOC102723971, CASC21, ERICD, H3P10

UMLS: C0011570
